# DPM1

Organism: Homo sapiens
Source: miEAA, miRTarBase mature

microRNAs (2):
hsa-miR-18b-5p, hsa-miR-26b-5p
